hsa-miR-4782-5p
Homo sapiens, Harmonizome dataset TargetScan Predicted Conserved microRNA Targets

Link: http://www.targetscan.org/cgi-bin/targetscan/vert_70/targetscan.cgi?mirg=hsa-miR-4782-5p
Set type: microRNA
Association: target gene-microRNA associations predicted using conserved miRNA seed sequences
Measurement: association by computational motif search

Genes (291):
NAA25, MTO1, ABHD10, LYPD1, SLC26A9, VEGFA, TMEM255A, EML2, STN1, PKDCC, CCDC198, GPR107, PKP2, PGRMC1, KBTBD3, KRABD4, LHX6, HIPK4, CD164, PSMB4, MIER1, RBM18, CAPN12, SAMD8, SMAP1,
FAM180A, CALN1, PTAFR, FRMD4A, TLN2, FZD5, UPP2, HOMER2, CPD, SLC18A2, RAD23B, ACP1, EGFL8, RYR3, YOD1, MGAM, CEP44, KIF1B, CPEB2, FBXL17, MID1IP1, NRP2, POGZ, SLC6A16, ADAMTSL1,
FNDC7, PGAP1, CD5, CDC6, GOLGA1, STAC, BAZ2B, ATXN1, DNAJA2, PROSER1, USP14, ECHDC2, DENND1B, NFASC, BBS4, SYNDIG1L, NEU3, SCML4, PKIA, TTLL6, NEGR1, NLGN2, DBN1, MAP3K3, ODR4,
PTCD3, SEMA3A, TFRC, UBE2L3, MYO1C, CHURC1, PALM2AKAP2, UNC5B, MARCKS, CUX2, SMPD3, EIF4B, UNC5C, ZYX, SOAT1, USF3, CELF1, RAB11FIP2, ZNF282, SPOP, RBM12, PTGS1, TBL1XR1, STAT3, MPZ,
CFAP44, DDX52, ZNF652, RIC3, MIER3, AKAP13, DKK3, ETS1, PBOV1, MED17, RLIM, ZNF664, SFR1, NPEPPS, CPM, RNF114, COPS2, FAM8A1, TMEM196, POP4, GDPD1, CLCN5, TWF1, SPAG9, FRAT1,
GRIA2, FNBP1, CASK, BBOF1, NFRKB, AFG2A, ARHGEF12, RALGAPB, VAMP2, MLX, KLHL12, HOXD9, SC5D, PATL2, SYT2, CARHSP1, GDAP2, SEC22A, PLAAT5, SEZ6L, EVC, EGLN3, NLGN4X, CALCRL, THAP5,
PRDM12, GSE1, ZBTB43, VGLL2, SEC63, TMEM53, ZC3H4, NHSL3, TFDP2, SLC2A12, PPP3R2, GJB7, TM9SF3, SLC2A1, TNPO2, KRT85, LRRTM3, ZFHX4, OPRK1, CDK6, AGO1, TMEM64, PACSIN1, TSTD3P, WDR37,
TMEM33, GATA4, MXD4, TMOD2, IPO7, TMEM129, ENAH, CNOT2, COXFA4, PTCH1, HPSE2, C1orf21, TAPT1, TSC22D3, CACNA1I, GM2A, MAP4K4, VTI1A, POPDC1, CENPO, PPP1R11, ARL3, ADAMTS5, HEG1, ADGRG3,
HIPK2, SMYD5, SUFU, GJC1, PPP2R3A, NCOA7, CCNT2, SPIB, FXR1, SPRY3, ULK2, NPTXR, NFATC3, DNAJC18, GLG1, DLGAP2, SOX6, FOXO3, KCNJ14, CELF2, MIPOL1, NIT1, RTN4R, TEN1, STAMBP,
INTS6, BACH2, TMBIM6, POU2F1, LZTS1, MEIS1, JAZF1, AEBP2, TRABD2B, CCDC142, COL4A6, IQSEC1, NFAT5, SOX12, MELTF, RNF180, DLG4, MRAS, MAP3K20, RIMS4, RTL5, POU2F2, CDS2, TPM4, TAFA5,
PLEKHA6, RIC8B, TP63, FAM199X, NLN, GARRE1, ARHGEF6, CRPPA, PURB, NUDT4, RBMS3, DDX3X, TRAF1, KIAA0930, LRATD1, SYT13, ONECUT2, RAB3IP, HLCS, CREBZF, IL6R, FZD4, CSRNP3, ADAM12, HIF3A,
ZFP14, SYNRG, TRIM2, MTMR3, WDR82, ADARB2, SH3TC2, PRKAA2, ZC3H7B, FAM227A, RAB22A, TMEM120B, DYRK1A, TMEM127, PRPF40A, ZNF793
